# dTTP biosynthetic process

Organism: Canis lupus familiaris
Source: Gene Ontology annotations
Aspect: biological process
Evidence codes: IBA biological aspect of ancestor; IEA electronic annotation

The chemical reactions and pathways resulting in the formation of dTTP, deoxyribosylthymine triphosphate.

Genes annotated directly (3):
- CMPK2 (cytidine/uridine monophosphate kinase 2): involved in, IBA; IEA
- DTYMK (deoxythymidylate kinase): involved in, IBA; IEA
- TYMS (thymidylate synthetase): involved in, IEA

Identifier: GO:0006235
Synonyms: dTTP anabolism; dTTP biosynthesis; dTTP formation; dTTP synthesis
Parent terms: is a deoxyribonucleoside triphosphate biosynthetic process; is a pyrimidine deoxyribonucleoside triphosphate biosynthetic process; is a pyrimidine deoxyribonucleotide biosynthetic process; is a dTTP metabolic process
